# WHSC1 human tf ARCHS4 coexpression

Organism: Homo sapiens
Source: Enrichr library ARCHS4 TFs Coexp
Set type: genes whose expression correlates most with the named gene across public RNA-seq samples
Resource: http://amp.pharm.mssm.edu/archs4

Genes (299):
PPP5C, UBE2S, SENP3, ASXL1, NSD1, TNPO2, LLGL1, ANKRD52, UBR4, CDC25A, ALYREF, ACIN1, AP2B1, RPTOR, CDC20, CAD, TAF15, DAZAP1, CDCA5, SF1, SPINDOC, KHDRBS1, CAPRIN1, RACGAP1, XPO5,
ANP32A, INTS1, NCAPD3, WDR5, PRRC2B, NCAPD2, SMC4, SAPCD2, PES1, UBAP2L, BAZ1B, INCENP, ZC3H7B, IQGAP3, TROAP, NEMP1, TFDP1, NCAPG, YBX1, KIF18B, FAM168B, CNTROB, PTBP1, STIP1, HNRNPL,
FUS, GANAB, EIF3B, CDK12, USP5, CARM1, BAG6, ARHGAP19, CCNA2, PDCD11, PRKDC, SRRT, KIF20A, CDT1, IPO5, SFPQ, RNF40, LMNB2, PKM, KMT2D, RBM12, KDM1A, EP400, DOT1L, MTOR,
DIDO1, SYMPK, MTCL2, HNRNPUL1, HTT, HCFC1, TCOF1, SMARCA4, KIF4A, SF3B3, SBF1, ARHGAP11A, MCM2, TONSL, PRPF8, PHF19, UPF1, UBTF, XPO1, GTF2I, CKAP5, SF3B2, TPX2, HNRNPU, CCAR2,
MCM4, SMARCC1, ARHGAP35, ATP11C, LIG1, HJURP, NCAPH, ZNF598, ANAPC1, CIZ1, ZBTB12, AKT1, NUP210, SRSF1, ANLN, YLPM1, U2AF2, YEATS2, ARID1A, SMC1A, MCM3AP, IPO7, XPOT, ZFP91, DDX39B,
TRRAP, SRCAP, MCM3, DDB1, SMG5, PRPF19, GTF3C1, ABL1, RAVER1, LSM14B, CHD8, NOP9, MYBBP1A, TRIO, POLR1A, SREBF2, POM121, ZNF664, PSMD3, FANCI, CHD4, CIT, LMNB1, MCM6, SEC16A,
ATXN2L, RAD23B, HIRA, TOPBP1, NOLC1, CLUH, RABL6, TASOR2, HYOU1, KHSRP, DHX9, KIF11, PDS5A, RANGAP1, TRIM28, HNRNPUL2-BSCL2, MYBL2, TACC3, CNOT1, SETD5, HNRNPD, UBR5, TRAF7, WDR62, LARP1,
NCAPG2, CHTF18, ESPL1, QSOX2, TCF3, NR2C2, KPNB1, GATAD2A, ILF3, PARP1, TIMELESS, TNPO1, RAI1, MDC1, BLTP2, NT5DC2, TYMS, GTSE1, NOP14, H2AX, HASPIN, DDX11, FBXL19, SNRNP200, SRRM2,
DLST, ATAD2, ATAD3A, PRRC2A, TCF20, CCDC85C, BUB1, HNRNPA3, EIF4G1, PCNA, CPSF1, CENPO, XPO7, SSRP1, ZNF512B, DHFR, TICRR, PPM1G, BRD2, NUP188, MTA1, FOXK2, JPT2, NACC1, KIFC1,
SUGP2, CEP250, HDGF, NUP205, CCNF, NONO, CPSF7, SLC7A1, SMPD4, STRN4, MYO19, CSNK1E, POM121C, DHX38, EEF2, BUB1B, TCF19, DYNC1H1, RFWD3, UBA1, PCNX3, PIP5K1A, RECQL4, GNB1, PLXNA1,
MAZ, RPL7A, PLCG1, GCN1, RCC1, GSE1, SPAG5, SCRIB, RCC2, ASPM, DDX42, TUBB, NUP153, CHAF1A, ACACA, FANCA, SND1, E2F1, POLD1, CDH24, KDM5C, NUMA1, INPPL1, SETD1A, HUWE1,
CHERP, SERBP1, KIF2C, AARS1, IPO4, SMARCD1, TAOK2, POLE, HNRNPAB, URB1, PTPN11, RAD54L, TMPO, HNRNPUL2, SPEN, NUCKS1, SUPT6H, HERC2, MTA2, VARS1, CDK5RAP2, FOXM1, THOP1, MCM7
